# chenodeoxycholic acid binding (GO:1902122)

Organism: Homo sapiens
Source: miEAA, GO Annotations indirect mature

microRNAs (2):
- hsa-miR-192-3p
- hsa-miR-92a-3p
